negative regulation of JUN kinase activity (GO:0043508)
Mus musculus, miEAA, GO Annotations mature

microRNAs (1):
mmu-miR-92a-3p
